Organism: Homo sapiens
Source: Enrichr library Rummagene transcription factors
Set type: gene sets mined from supplementary tables of open-access papers
Resource: https://rummagene.com/

Genes (36):
- ACKR3 (atypical chemokine receptor 3)
- ATP8A1 (ATPase phospholipid transporting 8A1)
- BMF (Bcl2 modifying factor)
- CALB2 (calbindin 2)
- CAPN3 (calpain 3)
- CTSE (cathepsin E)
- CYP7B1 (cytochrome P450 family 7 subfamily B member 1)
- DMKN (dermokine)
- DSC1 (desmocollin 1)
- ELMO1 (engulfment and cell motility 1)
- FBLN2 (fibulin 2)
- GTF2IRD2 (GTF2I repeat domain containing 2)
- GTF2IRD2B (GTF2I repeat domain containing 2B)
- HOPX (HOP homeobox)
- IFITM1 (interferon induced transmembrane protein 1)
- IFITM3 (interferon induced transmembrane protein 3)
- IGIP (IgA inducing protein)
- KCNJ12 (potassium inwardly rectifying channel subfamily J member 12)
- KCNJ18 (potassium inwardly rectifying channel subfamily J member 18)
- KRT2 (keratin 2)
- MISP (mitotic spindle positioning)
- MYO7B (myosin VIIB)
- PAX5 (paired box 5)
- PRR16 (proline rich 16)
- PTGDS (prostaglandin D2 synthase)
- QKI (QKI, KH domain containing RNA binding)
- RIBC1 (RIB43A domain with coiled-coils 1)
- RND1 (Rho family GTPase 1)
- SBSN (suprabasin)
- SLC9A9 (solute carrier family 9 member A9)
- SPINK5 (serine peptidase inhibitor Kazal type 5)
- THEMIS2 (thymocyte selection associated family member 2)
- TMEM121 (transmembrane protein 121)
- TMEM273 (transmembrane protein 273)
- ZNF467 (zinc finger protein 467)
- ZNF575 (zinc finger protein 575)

Gene list: PMC10238271-41388 2023 2678 MOESM8 ESM.pdf-3-PAX5 PAX5
Study: PMC10238271
